Organism: Homo sapiens
Source: ChEA3 tissue library, liver
Content: genes co-expressed with the factor in samples of this tissue

Co-expressed genes (300):
ZSCAN12P1, MOSPD1, HSPA5, HSP90B1, DNAJB11, DUSP13B, MANF, SPINT1, PDIA4, PDIA6, CXCL17, SPINK1, TSPYL2, PLEKHH1, PDIA3, HYOU1, TRNP1, AFP, CASK, HNRNPA1P27, LGI4, TMEM50B, SLC1A3, CRELD1, ESRP1,
STX3, RAB15, CLDN18, PARM1, OCLN, CNOT11, MIA-RAB4B, CRELD2, MAGED4B, FLRT3, RPRM, RFX6, TBC1D3K, RCBTB1, H2AP, HS6ST2, LCN9, AC013268.3, EPCAM, ZNF761, PGF, GGTLC5P, AC226119.4, HNRNPA1P64, GPC3,
GOLM1, HERPUD1, OVOL1, PVR, F11R, DDIT3, TMEM41B, GULP1, ZG16, NRDC, CAPN14, OFD1, SLC25A36, GGT3P, AK4, PRSS46P, ATP2A2, CDS1, ZNF204P, MIS12, VN1R51P, S100A13, NEU1, PKDCC, RP11-417L14.1,
ZNF223, CALR, MSTO2P, CCDC120, IL37, NEDD4L, NAP1L4P1, F2RL1, TMEM164, SMARCA1, UBQLN4, RP11-420K14.1, COL4A5, OVOL2, ZNF558, MS4A18, TMED9, STT3A, COL4A6, ANAPC4, CNKSR1, SLC29A2, SLC9A6, ZDHHC9, IGF2BP2,
OTX2, ZNF614, MAP3K9, SLC7A6, C1orf116, MSTO1, SLC35A2, OSBPL2, JADE3, HMGB3P31, EDA, AC078899.3, ZSCAN4, ZNF211, SSXP10, DDOST, DOCK3, RPN2, EBF4, CTD-2503O16.1, CDC42BPG, ISX, ERP44, PWWP3B, HOOK3,
AC087762.1, DRAXINP1, BCORL1, GGTLC3, LRRC1, FYRD1, PAK6, MAGED1, BATF3, XXBAC-BPG111L9.8, GAS2L1P2, JPT2, SYT6, LAMA1, ASXL1, PRSS16, RP11-134F2.8, MYO3A, CH17-248H7.2, PDCL3P4, CTD-2331H12.5, NR0B1, SUCO, DNAJC3, BRICD5,
ZMYM3, PRDX4, NSUN7, IHH, STT3B, MRPL18, CYMP, CAPRIN2, TRPV6, TNFRSF10B, ANO9, NT5C2, RP5-1187M17.10, FAF2, TOP6BL, TOP3B, MYRFL, SYTL5, IGSF3, SCMH1, EDA2R, NUDT9, PRKCSH, ERMP1, CEACAM19,
CLDN6, TFCP2L1, TMEM51, UBE2Q2, CAPN12, TCP1, GGA3, ZSWIM5P2, CANX, RAB17, FAM9A, SLC39A7, NCAPD2P1, MIER3, TCEAL9, PTPRM, ZNF222, C1QL2, FAM241B, RP11-1223D19.5, AFDN, ZNF391, OR8Q1P, MOGS, P2RY6,
DAGLA, TMC7, KCND1, PRPF39, CDX2, HEPH, MORF4L2, ZNF432, FZD5, FGB, KPNA3, NR6A1, SOAT2, SALL4, ACSL4, RCC2P6, ZNF202, MAP3K15, LL0XNC01-131B10.2, ARID3B, OCRL, ERP29, NFRKB, CCNJ, UNC93A,
GPR39, SEL1L, RP1-4G17.5, SURF4, REEP1, FAM174B, PACSIN2, GFPT1, AC079753.5, NPC1, ZNF195, LMTK3, ENTREP2, NECTIN2, PLXNA3, VAT1, PHF8, LOXL4, STK39, SLC9A7, SEMA6A, PSEN1, ARHGAP8, ELP1, RGPD6,
PRDX1, PGM3, GANAB, CLEC18C, OOSP2, CPT1B, RAB3B, RFPL3, CD3D, IWS1, ZBTB40, YTHDF1, RADX, ZNF177, CTAGE8, DHX32, FLRT2, ZNF160, EPHX3, AP1G2, PTTG1IP, LHFPL2, BIN1, ALPK3, LINC01556,
AK4P1, RBM11, ASRGL1, ENTPD6, GRIP1, ENC1, ABCA7, ZNF189, RP11-560L11.1, RGL3, MRPS6, RRBP1, ZRANB3, ZNF826P, BMP2, CACNA1F, VSTM5, AC112497.1, PHF23, FAM220CP, RPS6KA3, FAM219B, KRTDAP, TYRO3, C20orf202

Transcription factor: ZNF165 (zinc finger protein 165)
